Organism: Homo sapiens
Source: GeneSigDB
Tissue: Lymphoma
Study organism: Human
Platform: affy_U133Plus2
Source paper: PMID 18006812, TableS11

Genes (208):
A2M, ABCC3, ABI3BP, AC131025.8, ACKR1, ACTA2, ACVRL1, ADAMDEC1, ADAMTS1, ADAMTS9, ADGRF5, ADGRL4, ADRA2A, AL391319.1, ANK2, ANKRD29, ANTXR1, APOC1, APOE, ARHGAP29, ARHGAP42, ARHGEF10, ASPM, ATOX1, C1QA,
C1QB, C1QC, C1R, C1S, C3, C4B, C7, CALD1, CAV2, CAVIN1, CCDC102B, CCDC80, CCL15, CCL19, CCL2, CCL21, CD63, CD93, CDH11, CDH5, CETP, CFB, CFHR1, CHI3L1, CLU,
CMKLR1, COL12A1, COL15A1, COL1A1, COL1A2, COL3A1, COL4A1, COL4A2, COL6A1, COL8A2, COX7A1, CP, CSRP2, CTHRC1, CTSC, CTSL, CTTNBP2NL, CXCL10, CXCL11, CXCL12, CXCL9, CYBRD1, CYFIP1, CYP1B1, CYP26B1,
CYP27A1, DAB2, DCLK1, DDR2, DEPP1, DHRS7B, DOCK4, DPYSL3, EMCN, EMILIN1, ENG, ENPP2, EPHX1, FAM107A, FAM114A1, FAM20A, FBN1, FCHO2, FERMT2, FLRT2, FN1, FSTL1, FUCA1, GABBR1, GASK1B,
GJA1, GJC1, GPNMB, GPRC5B, GUCY1A1, GUCY1B1, HNMT, HSPB8, HSPG2, IDH1, IFI27, IGFBP5, IGFBP7, IL18, IL33, IRAK3, ITGA9, ITPRIPL2, KCNJ10, KCNMA1, KCTD12, LAMA4, LAMB1, LAMC1, LIFR,
LOXL1, LPAR1, LUM, MARCKS, MFAP4, MIR1245A, MMP9, MXRA5, MYL9, MYLK, NAGK, NEXN, NFIB, NNMT, NPL, NR1H3, NR2F2, OSMR, P2RY13, PAPSS2, PARVA, PCOLCE, PDGFRA, PDLIM5, PDPN,
PGF, PLA2G2D, PLA2G4C, PLD1, PLPP3, PMP22, PPIC, PRRX1, PTGDS, RAB13, RAI14, RARRES2, RASSF4, RBP5, RBPMS, RGL1, RGS5, RHOBTB3, RND3, RPE, RRAS, RSPO3, S1PR3, SAMD9L, SEPTIN10,
SERPING1, SERPINH1, SLAMF8, SLC1A3, SLC40A1, SLCO2B1, SPARC, SPARCL1, SPRED1, SULF1, TAGLN, TANC1, TCIM, TDO2, TEAD2, THY1, TJP1, TLR4, TMEM163, TMEM176A, TMEM176B, TNC, TNS1, TNS3, TPM1,
TRIM47, VCAM1, VWF, WDFY3, WLS, WWTR1, YAP1, ZNF226

Signature: Lymphoma_Piccaluga07_260genes
Table 1S. Genes over-expressed in AILT vs. normal T-lymphocytes (corresponding to CD4+  CD8+ and HLA-DR+ elements)
